# hippo signaling

Organism: Caenorhabditis elegans
Source: Gene Ontology annotations
Aspect: biological process
Evidence codes: IBA biological aspect of ancestor; IEA electronic annotation

An intracellular signaling cascade that starts with the activation of hippo (STK4/MST1 and STK3/MST2 in mammals and hpo kinase in Drosophila). Hippo then phosphorylates LATS1/2, which in turn phosphoylates the transcriptional co-activator YAP1 (yki in Drosophila), leading to its cytosolic retention and/or degradation.

Genes annotated directly (2):
- egl-44 (TEA domain-containing protein;Transcription enhancer factor-like protein egl-44): involved in, IEA; IBA
- sav-1 (Protein salvador homolog 1): involved in, IEA; IBA

Genes annotated directly: involved in, IBA (5):
mob-1 yap-1 wts-1 cst-1 cst-2

Identifier: GO:0035329
Synonyms: hippo signal transduction; hippo signaling pathway
Parent terms: is a intracellular signal transduction
